Organism: Homo sapiens
Source: Enrichr library BioPlanet 2019
Set type: genes taking part in a curated pathway
Resource: https://tripod.nih.gov/bioplanet/

Genes (20):
- LZTS1 (leucine zipper tumor suppressor 1)
- POLR2L (RNA polymerase II, I and III subunit L)
- POLR3D (RNA polymerase III subunit D)
- POLR3B (RNA polymerase III subunit B)
- POLR2K (RNA polymerase II, I and III subunit K)
- POLR3F (RNA polymerase III subunit F)
- NFIB (nuclear factor I B)
- POLR2H (RNA polymerase II, I and III subunit H)
- POLR3A (RNA polymerase III subunit A)
- SSB (small RNA binding exonuclease protection factor La)
- NFIC (nuclear factor I C)
- GTF3A (general transcription factor IIIA)
- POLR2F (RNA polymerase II, I and III subunit F)
- NFIX (nuclear factor I X)
- POLR3E (RNA polymerase III subunit E)
- POLR2E (RNA polymerase II, I and III subunit E)
- POU2F1 (POU class 2 homeobox 1)
- NFIA (nuclear factor I A)
- ZNF143 (zinc finger protein 143)
- POLR3H (RNA polymerase III subunit H)

Set: RNA polymerase III abortive and retractive initiation
